Organism: Xenopus laevis
Source: Alliance of Genome Resources disease annotations
Evidence codes: IEA electronic annotation

Associated genes (2):
- tnni2.S (troponin I2, fast skeletal type S homeolog): implicated via orthology, IEA based on TNNI2 (Hsa)
- tnni2.L (troponin I2, fast skeletal type L homeolog): implicated via orthology, IEA based on TNNI2 (Hsa)

Disease: distal arthrogryposis type 2B1
A distal arthrogryposis type 2B that has material basis in heterozygous mutation in the TNNI2 gene on chromosome 11p15.5.
Identifier: DOID:0111600
Synonyms: DA2B1; TNNI2-related condition
Parent terms: is a autosomal dominant disease; is a distal arthrogryposis type 2B
